Compound: SB-282241
Species: Homo sapiens
Database: Probes & Drugs

Targets (13):
- CCR2 (C-C motif chemokine receptor 2): antagonist; biochemical pActivity 7.0; cellular pActivity 6.7
- CCR5 (C-C motif chemokine receptor 5): biochemical pActivity 5.37
- DRD2 (dopamine receptor D2): biochemical pActivity 7.8
- DRD3 (dopamine receptor D3): biochemical pActivity 8.1
- HTR1A (5-hydroxytryptamine receptor 1A): biochemical pActivity 7.0
- HTR1B (5-hydroxytryptamine receptor 1B): biochemical pActivity 7.9
- HTR1E (5-hydroxytryptamine receptor 1E): biochemical pActivity 8.2
- HTR1F (5-hydroxytryptamine receptor 1F): biochemical pActivity 8.5
- HTR2A (5-hydroxytryptamine receptor 2A): biochemical pActivity 7.7
- HTR2B (5-hydroxytryptamine receptor 2B): biochemical pActivity 7.6
- HTR2C (5-hydroxytryptamine receptor 2C): biochemical pActivity 7.1
- HTR6 (5-hydroxytryptamine receptor 6): biochemical pActivity 7.1
- HTR7 (5-hydroxytryptamine receptor 7): biochemical pActivity 7.2
